regulation of hematopoietic stem cell differentiation
Danio rerio, Gene Ontology annotations

Any process that modulates the frequency, rate or extent of hematopoietic stem cell differentiation.

Identifier: GO:1902036
Synonyms: regulation of haematopoietic stem cell differentiation; regulation of haemopoietic stem cell differentiation; regulation of hemopoietic stem cell differentiation
Parent terms: is a regulation of hematopoietic progenitor cell differentiation; is a regulation of stem cell differentiation
Regulates: regulates hematopoietic stem cell differentiation
Child terms with annotated genes: negative regulation of hematopoietic stem cell differentiation (1); positive regulation of hematopoietic stem cell differentiation (6)
Aspect: biological process
Evidence codes: IEA electronic annotation; IGI genetic interaction; IMP mutant phenotype; ISS sequence or structural similarity

Genes annotated directly (12):
- wnt16 (wingless-type MMTV integration site family, member 16): acts upstream of or within, IMP PMID:25428693
- mettl3 (methyltransferase like 3): involved in, IMP PMID:28869969
- fgfr3 (fibroblast growth factor receptor 3): acts upstream of or within, IMP PMID:25429520 | involved in, IEA
- fgfr2 (fibroblast growth factor receptor 2): acts upstream of or within, IMP PMID:25429520
- fgfr4 (fibroblast growth factor receptor 4): acts upstream of or within, IMP PMID:25428693 | involved in, IEA
- pomcb (proopiomelanocortin b): acts upstream of or within, IGI with pomca PMID:27424782
- f11r.1 (F11 receptor, tandem duplicate 1): acts upstream of or within, IMP PMID:25119047
- tph2 (tryptophan hydroxylase 2 (tryptophan 5-monooxygenase)): acts upstream of or within, IGI with tph1a, tph1b PMID:27424782; IMP PMID:27424782
- urb2 (URB2 ribosome biogenesis homolog): acts upstream of or within, IMP PMID:29470984
- dld (deltaD): acts upstream of or within, IMP PMID:25428693
- ythdf2 (YTH N6-methyladenosine RNA binding protein F2): involved in, IMP PMID:28869969; ISS
- cdca7a (cell division cycle associated 7a): acts upstream of or within, IMP PMID:25385755

Further genes annotated to more specific terms (7):
- bloc1s2 (biogenesis of lysosomal organelles complex 1 subunit 2)
- ddx46 (DEAD-box helicase 46)
- irf7 (interferon regulatory factor 7)
- jag1a (jagged canonical Notch ligand 1a)
- npas4l (neuronal PAS domain protein 4 like)
- supt5h (SPT5 homolog, DSIF elongation factor subunit)
- tnfrsf1b (tumor necrosis factor receptor superfamily, member 1B)
